Organism: Homo sapiens
Source: DisGeNET, all sources
Class: Disease or Syndrome

Score 0.1 to 0.3 (2):
CFAP92, OR6P1

Score below 0.1, mostly text-mined (10):
- ALB (albumin)
- CRP (C-reactive protein)
- HCCS (holocytochrome c synthase)
- CFH (complement factor H)
- HMGB1 (high mobility group box 1)
- MBL2 (mannose binding lectin 2)
- TLR2 (toll like receptor 2)
- TLR4 (toll like receptor 4)
- MASP2 (MBL associated serine protease 2)
- MBL3P (mannose-binding lectin family member 3, pseudogene)

Disease: Pneumococcal bacteraemia
UMLS: C1142127
